congenital disorder of glycosylation Id
Saccharomyces cerevisiae S288C, Alliance of Genome Resources disease annotations

A congenital disorder of glycosylation I that is characterized by severe neurologic involvement associated with dysmorphism and visual impairment and has material basis in homozygous or compound heterozygous mutation in the ALG3 gene on chromosome 3q27.

Identifier: DOID:0080556
Synonyms: ALG3-CONGENITAL DISORDER OF GLYCOSYLATION; ALG3-RELATED CONDITION; carbohydrate-deficient glycoprotein syndrome, type 4; CARBOHYDRATE-DEFICIENT GLYCOPROTEIN SYNDROME, TYPE IV; CDG1D; CDG Id
Parent terms: is a congenital disorder of glycosylation type I; is a autosomal recessive disease
Evidence codes: IEA electronic annotation; IMP mutant phenotype; ISS sequence or structural similarity

Associated genes (1):
- ALG3 (dolichyl-P-Man:Man(5)GlcNAc(2)-PP-dolichol alpha-1,3-mannosyltransferase): implicated, IMP PMID:23038983; ISS based on ALG3 (Hsa) PMID:23038983 | implicated via orthology, IEA based on ALG3 (Hsa)
